regulation of nucleocytoplasmic transport
Aspergillus nidulans FGSC A4, Gene Ontology annotations

Any process that modulates the frequency, rate or extent of the directed movement of substances between the nucleus and the cytoplasm.

Identifier: GO:0046822
Parent terms: is a regulation of intracellular transport
Regulates: regulates nucleocytoplasmic transport
Child terms with annotated genes: positive regulation of nucleocytoplasmic transport (2); regulation of protein export from nucleus (2); regulation of RNA export from nucleus (1); regulation of ribosomal subunit export from nucleus (2)
Aspect: biological process
Evidence codes: IEA electronic annotation

Genes annotated directly (1):
- ANIA_00906 (karyopherin beta): involved in, IEA

Further genes annotated to more specific terms (4):
ANIA_01666 ANIA_06591 hulA pkaA
